Organism: Homo sapiens
Source: Probes & Drugs

Targets (4):
- GRIA2 (glutamate ionotropic receptor AMPA type subunit 2): cellular pActivity 7.0
- GRIA1 (glutamate ionotropic receptor AMPA type subunit 1): cellular pActivity 7.04
- GRIK5 (glutamate ionotropic receptor kainate type subunit 5): cellular pActivity 8.04
- GRIA4 (glutamate ionotropic receptor AMPA type subunit 4): cellular pActivity 6.34

Compound: Bromo-Willardiine
